# regulation of transforming growth factor beta receptor signaling pathway

Organism: Rattus norvegicus
Source: Gene Ontology annotations
Aspect: biological process
Evidence codes: IBA biological aspect of ancestor; IDA direct assay; IEA electronic annotation; ISO sequence orthology; ISS sequence or structural similarity

Any process that modulates the frequency, rate or extent of activity of any TGF-beta receptor signaling pathway.

Genes annotated directly (10):
- Eng (endoglin): involved in, IDA PMID:17376778; ISO
- Glg1 (golgi glycoprotein 1): involved in, IBA
- Itga3 (integrin subunit alpha 3): involved in, ISO
- Nrep (neuronal regeneration related protein): acts upstream of or within, ISO | involved in, IBA
- Pals1 (protein associated with LIN7 1, MAGUK p55 family member): involved in, ISS; IEA; ISO
- Smad2 (SMAD family member 2): involved in, ISO
- Smad7 (SMAD family member 7): involved in, IDA PMID:11959632; ISO
- Tgfbr3 (transforming growth factor beta receptor 3): involved in, IBA
- Tgfbr3l (transforming growth factor beta receptor 3 like): involved in, IBA
- Trim33 (tripartite motif-containing 33): involved in, ISO

Genes annotated directly: involved in, IEA; ISO (7):
- Zfp703 (zinc finger protein 703)
- Sox11 (SRY-box transcription factor 11)
- Folr1 (folate receptor alpha)
- Lats1 (large tumor suppressor kinase 1)
- Il17f (interleukin 17F)
- Lats2 (large tumor suppressor kinase 2)
- Cep128 (centrosomal protein 128)

Genes annotated directly: acts upstream of or within, ISO (4):
- Cav3 (caveolin 3)
- Lox (lysyl oxidase)
- Smad3 (SMAD family member 3)
- Zeb1 (zinc finger E-box binding homeobox 1)

Shown not to apply (2):
- Gdf2 (growth differentiation factor 2): involved in, ISO
- Bcl9 (BCL9, transcription coactivator): involved in, ISO

Further genes annotated to more specific terms (154):
Adam17 Adamtsl2 Adissp Aspn Axin1 Bambi Bcl9l Bmp2 Cav2 Cd109 Cdh3 Cdkn1c Cdkn2b Chst11 Cidea Cilp Cited2 Crebbp Cripto Dnm2 Eid2 Emilin1 Ep300 Fam89b Fbn1
Fbn2 Fermt1 Fkbp1a Flcn Furin Gdf15 Gipc1 Got1 Hipk2 Hsp90ab1 Hspa1a Hspa1b Hspa5 Htra1 Htra3 Il17rd Ing2 Ints9 Itga8 Ldlrad4 Lemd3 Lrg1 Lrp1 Men1 Mir101-2
Mir101a Mir106a Mir140 Mir142 Mir145 Mir17 Mir181a-1 Mir181a2 Mir18a Mir199a2 Mir19a Mir19b1 Mir19b2 Mir204 Mir20a Mir21 Mir27b Mir295-1 Mir295-2 Mir29b-3 Mir29b1 Mir29b2 Mir30b Mir322 Mir322-2
Mir323 Mir342 Mir361 Mir490 Mir497 Mir499a Mir9-1 Mir9-2 Mir9-3 Mir93 Mir98 Mirlet7a-2 Mirlet7a1 Mirlet7b Mirlet7c-1 Mirlet7c-2 Mirlet7f-1 Mirlet7f-1os Mirlet7f2 Mirlet7g Mtmr4 Myocd Nkx2-1 Npnt Nrros
Onecut1 Onecut2 Ovol2 Pbld1 Pdpk1 Peg10 Pin1 Pmepa1 Ppara Pparg Ppm1a Prdm16 Rasl11b Rgs19 Rnf111 Ryr1 Sdcbp Sirt1 Ski Skil Skor2 Slc2a10 Smad4 Smad6 Smurf1
Smurf2 Snw1 Snx1 Snx25 Snx6 Spred1 Spred2 Spred3 Spry1 Spry2 Stk11 Strap Stub1 Tgfb1i1 Tgfb3 Thbs1 Tp53 Tsc22d1 Twsg1 Usp15 Vasn Veph1 Wfikkn1 Wfikkn2 Wnt1
Xbp1 Zbtb7a Zeb2 Zfp451

Identifier: GO:0017015
Synonyms: regulation of TGF-beta receptor signaling pathway; regulation of TGFbeta receptor signaling pathway; regulation of transforming growth factor beta receptor signalling pathway
Parent terms: is a regulation of transmembrane receptor protein serine/threonine kinase signaling pathway; is a regulation of cellular response to transforming growth factor beta stimulus
Regulates: regulates transforming growth factor beta receptor signaling pathway
Child terms with annotated genes: positive regulation of transforming growth factor beta receptor signaling pathway (36); negative regulation of transforming growth factor beta receptor signaling pathway (123)
